Organism: Mus musculus
Source: MSigDB 2026.2.Mm, Mammalian Phenotype Ontology

Members (5):
- Mas1 (MAS1 proto-oncogene, G protein-coupled receptor)
- Tns1 (tensin 1)
- Agtr2 (angiotensin II receptor, type 2)
- Rgs4 (regulator of G-protein signaling 4)
- Cybb (cytochrome b-245, beta polypeptide)

Set: MP_DECREASED_RENAL_PLASMA_FLOW_RATE
less than the normal volume of plasma passing through the kidney per unit time
Exact source: MP:0005526
